Set: CD34+ CELL
Species: Homo sapiens
Database: Enrichr library ARCHS4 Tissues
Set type: genes most highly and specifically expressed in a cell line or tissue across uniformly processed public RNA-seq samples
Resource: http://amp.pharm.mssm.edu/archs4

Genes (2316):
AADACL4, AAMP, ABHD14B, ABHD17AP3, ABHD17AP4, ABHD17AP5, ABHD17AP6, ABO, ABRACL, ACADS, ACADVL, ACAP1, ACOT11, ACSL5, ACSM3, ACSS1, ACTB, ACTBP2, ACTN4P2, ACTR3BP4, ACY3, ADA, ADAD1, ADAM1A, ADAM28,
ADAM32, ADGRG6, ADH7, AFF1, AGGF1P1, AGGF1P10, AGGF1P2, AGGF1P3, AGPAT2, AHSA1, AHSP, AIF1, AK2, AKAP17A, AKAP4, AKR1A1, AKR1C3, AKR1C6P, AKR7A2, ALDH1A1, ALDOA, ALG1L10P, ALG1L5P, ALG1L8P, ALG3,
ALPG, AMD1P4, AMHR2, AMIGO3, AMMECR1L, AMY1A, AMY1B, AMYP1, ANAPC1, ANAPC10P1, ANAPC5, ANGPT1, ANKLE1, ANKRD10, ANKRD36, ANKRD36B, ANKRD36C, ANKRD62P1, ANKS1B, ANP32A, ANP32B, ANP32BP1, ANP32BP3, ANXA1, ANXA7,
AOX2P, AOX3P, AP1G2, AP2M1, APBB1IP, APEX1, APOBEC3C, APRT, AREG, ARF1, ARF5, ARGFX, ARGLU1, ARHGAP15, ARHGAP25, ARHGAP30, ARHGAP4, ARHGAP45, ARHGAP9, ARHGDIA, ARHGDIB, ARHGEF1, ARHGEF6, ARID5A, ARL2,
ARL6IP4, ARL6IP5, ARMC5, ARPC1B, ARPC2, ARPC3, ARRB2, ARRDC1, ARRDC3, ARSDP1, ARSH, ART2P, ASB15, ASB9, ASCL4, ASS1P1, ASS1P5, ATF1P1, ATG10, ATP1B3P1, ATP2A3, ATP5F1A, ATP5F1B, ATP5F1C, ATP5F1D,
ATP5IF1, ATP5MC1, ATP5MC2, ATP5MFP1, ATP5MFP6, ATP5MKP1, ATP5PBP1, ATP5PO, ATP6V0A2, ATP6V0C, ATP8B4, ATRAID, ATRX, AUP1, AVP, AVPR1B, AZU1, B2M, B3GNT2, B4GALT6, BAALC, BANF1, BANF2, BATF, BCAT1,
BCKDHA, BCKDK, BCL11A, BCRP5, BDH2P1, BEND4, BEX2, BEX4, BHLHE23, BICD1P1, BIN2, BIN2P1, BMS1P17, BNIP3P15, BNIP3P18, BNIP3P29, BNIP3P38, BNIP3P41, BOD1L2, BOLA2B, BOLA2P3, BOLA3P4, BPIFB3, BRAT1, BRD7P1,
BSG, BSPRY, BST2, BTF3, BTF3L4P3, BTF3P10, BTF3P2, BTF3P9, BTK, BUD31P2, BZW2, C1GALT1P3, C1QBP, C1QTNF4, C20orf96, C3orf86P, CAB39P1, CALN1, CALR, CAP1, CAPG, CAPN1, CAPN11, CAPZB, CARD16,
CARD19, CARD8, CASP2, CASP4, CAT, CATIP, CAVIN2, CBFA2T3, CBX2, CBX3P1, CCDC12, CCDC122, CCDC144BP, CCDC169, CCDC169-SOHLH2, CCDC171, CCDC175, CCDC179, CCDC18, CCDC197, CCDC42, CCDC85B, CCDC90B, CCND2, CCND3,
CCNDBP1, CCS, CCT2, CCT4, CCT4P1, CCT7, CCZ1B, CD164, CD244, CD24P4, CD300A, CD300LF, CD34, CD37, CD38, CD44, CD47, CD52, CD53, CD69, CD74, CD79B, CD82, CD84, CD99,
CDC27P1, CDC27P2, CDC27P3, CDC37, CDCA7, CDCA7L, CDH12P4, CDH9, CDK2AP2P1, CDK4, CDK4P1, CDK5RAP3, CDK6, CDT1, CDV3P1, CEACAM21, CEACAM4, CEBPA, CELF2, CENPH, CENPT, CENPU, CENPVL1, CENPVL3, CERKL,
CFAP119, CFL1, CFL1P6, CGB2, CGGBP1, CHCHD2, CHCHD2P6, CHCHD3P3, CHD1L, CHEK2P2, CHRM3, CHST12, CHST13, CHTF8P1, CIB3, CICP11, CICP13, CICP17, CICP24, CICP26, CICP7, CIDEB, CIITA, CIRBP, CITED2,
CKAP2P1, CKLF, CKS1BP3, CKS2, CLC, CLDN10, CLEC11A, CLEC9A, CLIC1, CLIC2, CLINT1, CLK2P1, CLK3P2, CLNS1A, CLUHP10, CMTM3, CMTM7, CNBP, CNN2P3, CNOT7, CNOT7P1, CNOT8, CNPPD1, CNPY2, CNPY3,
CNTRL, COL24A1, COL5A3, COMMD3, COMMD3-BMI1, COMMD6, COMMD7, COMT, COPE, CORO1A, COX11, COX4I1, COX4I1P2, COX5A, COX5BP6, COX6CP17, COX6CP2, COX7B2, CPA3, CPNE1, CPSF6, CPT1A, CPXM1, CREB3L4, CREG1,
CRHBP, CRISPLD1, CRTAP, CRYGD, CRYGEP, CRYGFP, CSF2RB, CSF3R, CSH1, CSH2, CST3, CSTL1, CTAGE13P, CTBP2P4, CTBP2P6, CTF2P, CTNNBL1, CTSD, CTSG, CTSW, CUEDC2, CUL1P1, CXCR4, CXXC5, CYBA,
CYC1, CYCSP11, CYCSP51, CYP2AB1P, CYP3A5, CYP4F33P, CYTL1, CYYR1, DAP3P1, DAPK1, DARS1, DAZAP2, DBIP2, DCAF4L2, DCANP1, DCD, DCK, DCTD, DCTPP1, DDAH2, DDT, DDX11L10, DDX11L16, DDX11L5, DDX11L8,
DDX11L9, DDX39A, DDX39BP1, DEF6, DEK, DEPTOR, DERL3, DGCR6L, DGKZ, DGKZP1, DHFRP1, DHRS4, DHRS4L2, DIPK1B, DKC1, DLK1, DNAAF2, DNAJB5P1, DNAJC19P6, DNAJC4, DNAJC8P1, DNAJC9, DND1, DND1P1, DNM1P33,
DNPH1, DNTT, DOCK11P1, DOCK2, DOCK8, DOK3, DPF2, DPM3, DPP7, DPPA4, DPPA5P4, DPRXP5, DPRXP6, DPY19L2, DPY19L2P5, DRAP1, DUS3L, DUSP1, DUSP23, DUT, DUTP2, DUX4L32, DUX4L34, DUX4L35, DUX4L37,
DUX4L46, DYNLL1P4, DYNLT5, DYTN, EAF2, EBLN1, EBPL, ECEL1P1, ECH1, EDDM3B, EDF1, EEF1A1, EEF1A1P11, EEF1A1P13, EEF1A1P14, EEF1A1P31, EEF1A1P39, EEF1A1P5, EEF1A1P6, EEF1B2, EEF1B2P1, EEF1B2P3, EEF1B2P5, EEF1B2P6, EEF1D,
EEF1E1-BLOC1S5, EEF1E1P1, EEF1G, EEF2, EFCAB3, EFCC1, EFHC2, EGFEM1P, EGFL7, EI24P2, EID1, EIF1, EIF1AXP1, EIF1P4, EIF2S3, EIF3C, EIF3D, EIF3E, EIF3F, EIF3FP1, EIF3FP3, EIF3H, EIF3L, EIF3LP2, EIF3M,
EIF4A1P11, EIF4BP4, EIF4EBP1, EIF4EBP2P2, EIF4EBP3, EIF4H, EIF5A, EIF5AP4, ELANE, ELF1, ELK3, ELMO1, ELMO2P1, ELOCP28, EMB, EMD, EMID1, EMP3, ENO1, ENOSF1, ENPP7P11, ENPP7P14, ENPP7P3, EPDR1, EPGN,
ERCC1, EREG, ERG, ERH, ERICH1, ERLIN1, ERVMER34-1, ESD, ESRRAP1, ETS2, ETV6, EVA1B, EVI2B, EWSR1, EXOC3L2, EXOC5P1, EXOSC4, EXOSC5, EYA1, FABP12, FABP5P1, FABP5P7, FAH, FAHD2B, FAHD2CP,
FAM117A, FAM124B, FAM201B, FAM216A, FAM220BP, FAM228B, FAM238B, FAM25BP, FAM25EP, FAM25G, FAM30B, FAM30C, FAM47C, FAM86KP, FAM86MP, FAM8A6P, FAM9A, FANCD2P2, FARSA, FAU, FAUP1, FBL, FBXL15, FBXO15, FBXO47,
FBXO7, FBXW9, FCER1A, FCRL5, FERMT3, FES, FFAR1, FGD3, FGF16, FGF23, FGF6, FGF8, FGFR1OP2, FKBP1A, FKBP5, FKBP8, FLG2, FLI1, FLOT2, FLT3, FMO7P, FNBP1, FOS, FOXN3P1, FPGS,
FRG1DP, FRG1EP, FRG1HP, FRG1JP, FRK, FRMD8P1, FSIP2, FTCDNL1, FTH1, FTH1P10, FTH1P23, FTH1P5, FTL, FTLP12, FTLP3, FUS, FXN, FXYD5, GAB3, GAB4, GABPAP1, GABRR3, GADD45GIP1, GAGE2E, GALNTL5,
GALP, GALR3, GAMT, GAPDH, GAPDHP45, GAPT, GAR1, GATA1, GATA2, GBP4, GCSAML, GCSHP5, GFI1B, GGTA1P, GJD2, GJD4, GLIPR1, GLOD5, GLRX5, GLTPP1, GLUD1P6, GLUL, GLYATL1B, GLYATL1P1, GLYATL1P4,
GMCL2, GMFG, GNA15, GNAI2, GNAI2P1, GNG5P3, GNRHR2P1, GOLGA2P1, GOLGA6L1, GOLGA8B, GOLGA8O, GOLGA8T, GOLPH3, GP1BB, GP9, GPAA1, GPAA1P1, GPR21, GPR32, GPR85, GPRASP3P1, GPS2P2, GPSM2, GPSM3, GPX1,
GPX4, GPX5, GRAP, GRK2, GSDMD, GSTA9P, GSTK1, GSTM3P2, GSTM5P1, GSTO1, GSTP1, GTF2IRD2B, GTF3A, GTF3AP1, GTF3C5, GUCY1A1, GUCY1B1, GUSBP2, GUSBP8, GYPB, GYPC, H1-0, H1-10, H1-3, H1-4,
H1-5, H1-8, H2AC12, H2AC14, H2AC17, H2AC19, H2AC20, H2AC9P, H2AZ2, H2BC16P, H2BC19P, H2BC20P, H2BC3, H3-3A, H3-3B, H3-5, H3P16, H3P6, H4C3, HACD1, HACD4, HADH, HBBP1, HBD, HBQ1,
HBZP1, HCG27, HCG4P5, HCLS1, HCST, HDGFP1, HEBP2, HEMGN, HENMT1, HERC3, HES3, HEXD, HGS, HHEX, HIGD1AP8, HIGD1AP9, HINT1, HINT1P2, HINT2, HLA-A, HLA-B, HLA-C, HLA-DMA, HLA-DPA1, HLA-DPB1,
HLA-DQB1, HLA-DRA, HLA-DRB1, HLA-DRB3, HLA-DRB4, HLA-E, HMG20B, HMGA1, HMGA1P3, HMGA1P5, HMGB1, HMGB1P1, HMGB1P12, HMGB1P48, HMGB1P5, HMGB2, HMGB3P20, HMGN1, HMGN1P14, HMGN1P17, HMGN1P28, HMGN1P30, HMGN1P38, HMGN2, HMGN2P13,
HMGN2P19, HMGN2P20, HMGN2P23, HMGN2P24, HMGN2P28, HMGN2P30, HMGN2P32, HMGN2P34, HMGN2P41, HMGN2P47, HMGN2P5, HMGN2P6, HMGN2P7, HMGN2P8, HMGN3, HMHB1, HNRNPA1, HNRNPA1L3, HNRNPA1P12, HNRNPA1P15, HNRNPA1P18, HNRNPA1P39, HNRNPA1P50, HNRNPA1P63, HNRNPA2B1,
HNRNPA3P10, HNRNPA3P16, HNRNPAB, HNRNPC, HNRNPD, HNRNPH1P2, HNRNPK, HNRNPL, HNRNPM, HOPX, HOXA10, HOXA3, HOXA5, HOXA6, HOXA7, HOXA9, HOXB1, HOXB2, HOXB3, HPDL, HPGDS, HPRT1, HPS1, HSD17B11, HSD17B8,
HSF1, HSF5, HSH2D, HSP90AB1, HSPA8P20, HSPB1, HSPB1P2, HSPBP1, HSPD1P16, HSPE1P19, HSPE1P2, HSPE1P22, HSPE1P6, HTR1F, ICA1, ICAM2, ICAM3, ICAM4, ICE2P1, ICE2P2, IDH2, IDH3B, IFI16, IFI6, IFITM2,
IFNL3, IFNL3P1, IFNL4, IFRD2, IGF2BP2, IGFBP7, IGFL4, IGHD, IGHEP2, IGHJ1, IGHJ1P, IGHJ2, IGHJ2P, IGHJ3, IGHJ3P, IGHJ5, IGHJ6, IGHM, IGHV1-12, IGHV1-14, IGHV3-29, IGHV3-65, IGHV5-78, IGHV7-27, IGHVII-31-1,
IGHVIII-38-1, IGKJ1, IGLL1, IGLVIVOR22-1, IKZF1, IL12RB2, IL16, IL18, IL1B, IL2, IL2RG, IL31, ILF2, ILF3, IMP3, IMPA2, IMPDH2, INKA1, INPP5D, INTU, IQCB2P, IQCF2, IQGAP2, IRAG2, IRAK3,
IRF5, ISYNA1, ITGA2B, ITGA4, ITGA9, ITGB2, ITGB3BP, ITM2A, ITM2B, ITM2C, ITSN2, JAML, JTB, JUND, JUP, KATNBL1P6, KCNAB2, KCNE5, KCNK17, KCNN4, KCNQ5, KCTD9P2, KDM4E, KEAP1, KEL,
KIAA1328, KIF20B, KIF28P, KIT, KLF1, KLF10, KLF2P1, KLHDC2, KLHDC3, KLLN, KLRF2, KRT10, KRT18P41, KRT223P, KRT25, KRT8P41, KRTAP3-1, KRTAP4-16, KRTCAP2, KYNUP1, KYNUP2, KYNUP3, L3HYPDH, LAGE3, LAIR1,
LAMTOR1, LAPTM4B, LAPTM5, LARP1BP1, LAT2, LBR, LCN15, LCN6, LCN9, LCP1, LCP2, LDC1P, LDHA, LDHB, LGALS9, LGALS9DP, LIMD2, LIMS3, LINC00431, LKAAEAR1, LMAN2, LMO2, LOC102724594, LPCAT2, LRRC14B,
LRRC26, LRRC61, LRRC63, LRRC70, LRRC75A, LRRFIP1, LRTM1, LSM12P1, LSM2, LSM3P4, LSM3P5, LSM4, LSM7, LSP1, LST1, LTC4S, LUC7L3, LUZP6, LXN, LY6E, LY6G6D, LY75, LY75-CD302, LYL1, LYN,
LYPLA2P1, LYSMD2, MAB21L3, MACROD1, MACROH2A1, MAF1, MAGEB3, MALRD1, MAP1S, MAP3K8, MAP4K1, MAP7, MAPK14, MAPK6P2, MAPK6P4, MAPKAPK3, MARK2P4, MAS1LP1, MAT2A, MAT2B, MATK, MBNL1, MBOAT7, MCCD1P1, MCM2,
MCM3, MCM5, MCM6, MCM7, MCMDC2, MCRIP2P1, MDH2, MDK, ME3, MED12L, MED16, MED30, MEF2C, MEI4, MEIS1, MESP2, MEST, METTL23, MFNG, MFSD1, MGAT4D, MGLL, MGST2, MICOS10-NBL1, MIF,
MIPEPP3, MIS18BP1, MIX23P5, MLC1, MLLT10P2, MLNR, MMP20, MMP28, MMRN1, MORF4L1, MORF4L2P1, MPG, MPL, MPO, MPST, MRPL11, MRPL12, MRPL15P1, MRPL16, MRPL23, MRPL2P1, MRPL34, MRPL37, MRPL38, MRPL4,
MRPL41, MRPL53P1, MRPL57, MRPS10P1, MRPS12, MRPS18CP6, MRPS21P9, MRPS26, MRPS31P2, MRPS34, MRTFA, MS4A3, MSN, MSRB2, MSRB3, MSX2P1, MT-ATP6, MT-ATP8, MT-CYB, MT-ND1, MT-ND2, MT-ND4, MTA2, MTATP6P1, MTATP6P17,
MTCO1P12, MTCO1P17, MTCO1P3, MTCO1P48, MTCO1P54, MTCO2P17, MTCO3P12, MTCO3P17, MTCO3P19, MTCO3P40, MTCO3P9, MTCYBP14, MTDH, MTF2, MTND1P2, MTND1P6, MTND3P25, MTND4P34, MTND5P35, MTND5P6, MTND6P18, MYB, MYC, MYCN, MYCT1,
MYDGF, MYO15B, MYO1G, MZB1, MZT1P2, MZT2A, MZT2B, N4BP2L1, N4BP2L2, NAA38, NAA80, NAALADL1, NABP1, NACA, NACA3P, NACAP7, NACAP8, NANOGP6, NAP1L4, NAPRT, NCBP2AS2, NCF4, NCKAP1L, NCOA4, NCOR1,
NCR2, NDUFA11, NDUFA2, NDUFA5P2, NDUFAF3, NDUFAF6, NDUFB10, NDUFB11, NDUFB1P2, NDUFB4P5, NDUFB7, NDUFC2-KCTD14, NDUFS3, NDUFS5P1, NDUFS8, NDUFV1, NEDD4, NELFE, NENF, NENFP2, NF1P8, NF1P9, NFE2, NFKBIA, NFYAP1,
NGLY1, NHERF1, NHP2, NHP2P1, NIFKP1, NIFKP3, NIFKP9, NIPA2P4, NIPSNAP3A, NKAIN2, NKX2-3, NME2, NME4, NMI, NMNAT1P1, NMNAT3, NMRAL1, NOG, NOL7, NOL8P1, NONO, NOP53, NOP56, NOP58, NOPCHAP1,
NOTCH2NLA, NOX3, NPIPA2, NPIPB11, NPIPB5, NPM1, NPM1P11, NPM1P17, NPM1P18, NPM1P27, NPM1P34, NPM1P46, NPM1P8, NPR3, NPW, NR1H2, NR1I2, NR5A1, NREP, NRG4, NRIP1, NRROS, NSA2, NSMAF, NSMCE4A,
NSUN5P2, NT5C, NT5C1B-RDH14, NT5C3A, NT5M, NUCB2, NUCLEOLIN, NUCLEOLINP2, NUDC, NUDT1, NUDT8, NUP210, NUS1P1, NXNL1, NXT1, OAZ1, ODF4, OPHN1, OR10A3, OR10AE1P, OR12D3, OR13C1P, OR13C5, OR13D1, OR14L1,
OR1J1, OR1L4, OR1L6, OR1R1, OR2AK2, OR2B8, OR2D2, OR2H1, OR2L13, OR2L1P, OR2L2, OR2L3, OR2L5, OR2L6P, OR2L8, OR2L9P, OR2T32P, OR2T33, OR2T8, OR2W3, OR2X1P, OR3A1, OR3A2, OR3D1P, OR4N2,
OR51AB1P, OR51B4, OR51I1, OR51J1, OR51K1P, OR51Q1, OR52B2, OR52H1, OR52N2, OR52N3P, OR52T1P, OR56B2, OR6K1P, OR6K4P, OR6M1, OR6R1P, OR6W1P, OR7E122P, OR7E148P, OR7E46P, OR9Q1, ORAI1, ORAI3, OXLD1, OXT,
P2RX1, P2RY14, P2RY8, P4HB, PA2G4, PA2G4P1, PABPC1, PABPC1P10, PADI3, PADI4, PAICSP2, PAIP2, PAN3, PARL, PARP1, PARP4P3, PARVG, PATE3, PAWRP1, PCBP1, PCBP2P3, PCDH8P1, PCED1CP, PCIF1, PCNA,
PCNAP3, PCSK5, PDCD2, PDCD4, PDCD5P1, PDCD6, PDE6G, PDGFA, PDIA3P2, PDIA6, PEBP1, PECAM1, PFKL, PFN1, PFN1P10, PFN1P9, PGBD4P1, PGBP, PGK1, PGLS, PGLYRP2, PGM5P4, PHACTR1, PHB1, PHB1P10,
PHB2, PHF7, PHGDH, PIEZO1, PIGM, PIGY, PIK3AP1, PIK3CG, PIK3R6, PIM1, PIP4K2A, PKIG, PKLR, PKP4P1, PLAAT4, PLAC8, PLAGL1, PLCB2, PLD4, PLEK, PLIN3, PMF1, PMS2P1, PMS2P10, PMS2P2,
PMS2P5, PMS2P6, PMS2P7, PMVK, PNISR, PNKD, PNKDP1, PNMT, PNN, PNPLA2, PNRC1, PNRC2, POLD1, POLD2, POLD2P1, POLDIP2, POLE3, POLR1F, POLR2E, POLR2J3, POLR2KP1, POLR3GL, POM121L4P, POM121L7P, POMC,
POTEB3, POTEC, PPA2, PPATP1, PPCS, PPDPF, PPIA, PPIAL4C, PPIAP20, PPIAP21, PPIAP25, PPIAP29, PPIAP31, PPIAP6, PPIL1P1, PPIP5K2, PPM1H, PPP1CA, PPP1R11P2, PPP1R2P2, PPP1R35, PPP4C, PPP6R1, PRAM1, PRAMEF1,
PRDM9, PRDX1, PRDX3, PRDX6, PRELID1, PRELID3A, PRELID3BP11, PRELID3BP5, PRG2, PRG3, PRIM1, PRKACB, PRKACG, PRKCB, PRKCQ, PRKG2, PRMT1, PROM1, PROS2P, PRPF38AP1, PRPS2, PRR13, PRR13P4, PRR15, PRSS2,
PRSS21, PRSS29P, PRSS57, PRTN3, PSD, PSIP1, PSKH2, PSMA7, PSMB10, PSMB2, PSMB8, PSMB9, PSMC1P5, PSMD10P3, PSME1, PSME2, PSMG1, PSPHP1, PSTPIP2, PTBP1, PTCHD3P3, PTDSS1, PTGER2, PTGER4, PTGER4P3,
PTGES3, PTGS1, PTH2, PTK2B, PTMA, PTMAP2, PTMAP5, PTP4A1P2, PTP4A1P6, PTPMT1, PTPN20CP, PTPN6, PTPN7, PTPRC, PTPRCAP, PTTG1IP, PVRIG2P, PXMP2, PYCARD, PYCR2, QARS, RAB11B, RAB32, RAB34, RAB37,
RAB44, RAB5CP1, RAB7A, RAB8A, RAC1P2, RAC2, RACK1, RAD1P1, RAD23A, RAD23BP3, RAG2, RALY, RANBP1, RANGRF, RANP3, RAP1B, RAP1BP3, RARRES2P1, RARRES2P11, RARRES2P4, RASAL3, RASEF, RASGRP2, RASSF1, RAVER1,
RBBP4, RBBP4P3, RBBP7, RBM14, RBM14-RBM4, RBM17, RBM3, RBM39, RBM42, RBMS2P1, RBMX, RBMX2P2, RBMXL3, RCC1, RCSD1, RDH16, REC8, REPIN1, REST, RFX5, RFX8, RGL4, RGS14, RGS18, RGS19,
RHAG, RHBDF1P1, RHEBP1, RHEBP2, RHOA, RHOG, RHOH, RHOT2, RHPN1, RIBC2, RILPL2, RIN3, RLN3, RMI2, RNASE2, RNASE3, RNASEH1P2, RNASEH2B, RNASEH2C, RNASET2, RNF126, RNF130, RNF220, RNF5P1, RNF7P1,
RNPC3, RNPS1, RNPS1P1, ROBO3, ROMO1, RPL10, RPL10A, RPL10AP2, RPL11, RPL12, RPL12P12, RPL12P16, RPL12P26, RPL12P39, RPL12P4, RPL12P42, RPL12P8, RPL13, RPL13A, RPL13AP20, RPL13AP23, RPL13AP25, RPL13AP5, RPL13P12, RPL14,
RPL15, RPL15P20, RPL15P3, RPL17, RPL17P11, RPL17P3, RPL17P33, RPL17P51, RPL18, RPL18A, RPL18AP15, RPL18AP3, RPL19, RPL19P14, RPL21, RPL21P134, RPL21P28, RPL21P33, RPL21P41, RPL21P75, RPL22, RPL22P22, RPL23, RPL23A, RPL23AP10,
RPL23AP2, RPL23AP20, RPL23AP40, RPL23AP42, RPL23AP66, RPL23AP89, RPL24, RPL26, RPL26P19, RPL26P31, RPL27, RPL27A, RPL28, RPL29, RPL29P12, RPL29P19, RPL29P23, RPL29P33, RPL3, RPL30, RPL31, RPL31P47, RPL31P60, RPL32, RPL32P26,
RPL32P9, RPL34, RPL34P18, RPL34P27, RPL35, RPL35A, RPL35AP19, RPL35AP3, RPL35AP30, RPL35AP31, RPL35AP35, RPL35P1, RPL35P2, RPL35P5, RPL36, RPL36A, RPL36AL, RPL36AP6, RPL37, RPL37A, RPL37P3, RPL38, RPL39, RPL39P26, RPL39P34,
RPL39P36, RPL39P40, RPL39P6, RPL3P2, RPL3P4, RPL3P7, RPL4, RPL41, RPL4P2, RPL4P5, RPL5, RPL5P12, RPL5P22, RPL5P28, RPL5P3, RPL5P4, RPL5P5, RPL5P9, RPL6, RPL6P27, RPL7, RPL7A, RPL7AP11, RPL7AP26, RPL7AP30,
RPL7AP66, RPL7L1P8, RPL7P1, RPL7P2, RPL7P23, RPL7P29, RPL7P35, RPL7P42, RPL7P43, RPL7P44, RPL7P5, RPL7P6, RPL7P7, RPL7P9, RPL8, RPL9, RPL9P25, RPL9P3, RPL9P7, RPL9P8, RPLP0, RPLP0P11, RPLP0P6, RPLP1, RPLP2,
RPN1, RPP40, RPS10, RPS11, RPS11P7, RPS13, RPS14, RPS15, RPS15A, RPS15AP17, RPS15AP38, RPS16, RPS16P8, RPS17, RPS17P14, RPS17P2, RPS18, RPS18P6, RPS19, RPS2, RPS20, RPS20P1, RPS20P10, RPS20P14, RPS21,
RPS23, RPS24, RPS24P7, RPS24P8, RPS25, RPS26, RPS26P15, RPS26P3, RPS26P43, RPS26P45, RPS26P47, RPS26P49, RPS26P6, RPS27, RPS27A, RPS27AP1, RPS28, RPS28P7, RPS29, RPS29P20, RPS2P2, RPS2P24, RPS2P28, RPS2P4, RPS2P46,
RPS2P5, RPS2P52, RPS2P55, RPS2P7, RPS3, RPS3A, RPS3AP23, RPS3AP25, RPS3AP26, RPS3AP3, RPS3AP30, RPS3AP33, RPS3AP39, RPS3AP41, RPS3AP44, RPS3AP46, RPS3AP47, RPS3AP49, RPS3AP5, RPS3AP53, RPS3AP6, RPS4X, RPS4XP22, RPS4XP6, RPS4Y1,
RPS5, RPS6, RPS6KA1, RPS6P12, RPS6P7, RPS7, RPS7P1, RPS7P10, RPS8, RPS9, RPSA, RPSA2, RPSAP12, RPSAP15, RPSAP17, RPSAP19, RPSAP26, RPSAP3, RPSAP33, RPSAP38, RPSAP4, RPSAP45, RPSAP49, RPSAP5, RPSAP54,
RPSAP73, RPSAP74, RPSAP8, RRP7BP, RSBN1L, RSL1D1, RSL24D1P8, RSRP1, RTF1, RTN3, RUNX1, RUNX2, RUVBL2, S100A4, S100G, S100Z, S1PR4, SACK1E, SAFB, SAGE1, SAMSN1, SAPCD1, SARAF, SASH3, SCAMP2,
SCAND1, SCCPDH, SCHIP1, SCRN2, SCYL3, SDCCAG8, SDHA, SDR16C6P, SDR39U1, SELL, SELP, SELPLG, SEPTIN1, SEPTIN12, SEPTIN14P2, SEPTIN14P4, SEPTIN14P8, SEPTIN6, SEPTIN7P7, SERBP1, SERF2, SERINC4, SERP1, SERPINB1, SERPINB6,
SERPING1, SET, SETMAR, SETP16, SEZ6, SF1, SF3A2, SF3B4, SF3B5, SFT2D3, SH2D3C, SH3BGRL, SH3BGRL3, SH3KBP1, SHARPIN, SHC1P1, SHE, SHKBP1, SHROOM2P1, SIGIRR, SIGLEC12, SIGLEC17P, SIGMAR1, SIPA1, SIVA1,
SKAP1, SKAP2, SLA, SLBP, SLC17A9, SLC20A1P2, SLC22A16, SLC25A15P3, SLC25A15P5, SLC25A29, SLC25A38P1, SLC25A5, SLC25A5P4, SLC25A6, SLC27A2, SLC2A5, SLC2A7, SLC37A1, SLC38A5, SLC39A3, SLC39A8, SLC40A1, SLC43A1, SLC43A3, SLC60A2P1,
SLC6A18, SLC75A1, SLC7A5P2, SLFN11, SLIRP, SLITRK2, SLX1A, SMARCB1, SMARCE1, SMC1B, SMIM1, SMIM10, SMIM10L1, SMIM24, SMIM3, SMPD4P2, SNCA, SNRNP40, SNRNP70, SNRPA, SNRPB, SNRPCP11, SNRPCP13, SNRPCP3, SNRPCP5,
SNRPD1, SNRPD2, SNRPE, SNRPEP4, SNRPEP5, SNRPFP2, SNRPFP4, SNRPGP17, SNTB1, SNX17, SNX20, SNX3, SOCS2, SOX4, SPANXB1, SPART, SPATA31D5P, SPATA8, SPATC1L, SPDYE1, SPDYE10, SPDYE11, SPDYE20P, SPDYE21, SPDYE22P,
SPDYE2B, SPDYE3, SPDYE5, SPDYE8, SPDYE9, SPG21, SPI1, SPINK2, SPINT2, SPN, SPNS3, SPPL2B, SPSB3, SPTA1, SPTLC3, SRGN, SRP9P1, SRRM1, SRSF1, SRSF10P1, SRSF11, SRSF2, SRSF3, SRSF5, SRSF7,
SRSF9, SSBP2, SSBP4, SSNA1, SSX1, SSX2, SSX3, SSX4, SSX4B, SSX5, SSX6P, ST13P19, ST13P21, ST8SIA6, STAG3L1, STAG3L2, STAG3L3, STAP1, STARD7, STAT5A, STING1, STK26, STK33P1, STMN1, STMN3,
STOM, STOML2, STT3B, STUB1, STX10, STXBP2, SUB1P3, SULT6B1, SUMO2P1, SUMO2P10, SUMO2P16, SUMO2P3, SUMO3, SVOPL, SYK, SYNGR1, SYNGR2, SYPL1, SYTL1, SYTL2, TAC4, TACC3, TAF7, TAFA2, TAGAP,
TAGLN2, TAL1, TALDO1, TAOK3, TAPBP, TARBP1, TARDBPP1, TAS2R60, TATDN2P1, TBC1D10C, TBC1D21, TBC1D3H, TBC1D3JP, TBC1D3P1, TBX1, TBXAS1, TCEA1, TEC, TECRP1, TERT, TESMIN, TESPA1, TFDP3, TFEC, TFPI,
TFR2, TGFB1, TGFBRAP1, THAP12P3, THAP5P1, THEMIS3P, THOC3, THOC6, TIGD1, TIMCC, TIMM13, TIPE2, TM7SF3, TMA16, TMBIM4, TMC8, TMCO5A, TMED2, TMED3, TMED9, TMEM109, TMEM121, TMEM123, TMEM147, TMEM14B,
TMEM160, TMEM165, TMEM183AP1, TMEM205, TMEM210, TMEM219, TMEM220, TMEM230, TMEM259, TMEM35B, TMIGD2, TMSB10P1, TMSB10P2, TMSB4XP1, TMSB4XP2, TNFRSF1A, TNFSF13, TNFSF13B, TNFSF4, TOMM20P1, TOMM6, TOP1P1, TOPORSLP, TP53, TP53I13,
TPGS2, TPM3, TPP1, TPSAB1, TPSD1, TPSP2, TPT1, TPT1P1, TPT1P8, TPT1P9, TPTE2P4, TRA2B, TRABD, TRAF3IP3, TRAPPC1, TRAPPC5, TRAPPC6A, TRAV33, TRAV8-5, TRBC2, TRBJ2-2, TRBJ2-2P, TRBJ2-4, TRBJ2-5, TRBJ2-6,
TRBJ2-7, TRBV12-1, TRBV12-2, TRBV12-3, TRBV26, TRBV26OR9-2, TRBV7-5, TRBV8-2, TRBVA, TRBVB, TRDJ3, TRGJP, TRGJP1, TRGV11, TRH, TRIM43B, TRIM49, TRIM60, TRIM60P19, TRIM64, TRIM74, TRIML1, TRMT1, TRPC2, TRPC5OS,
TRPC6P1, TSC22D1, TSC22D3, TSC22D4, TSPAN3, TSPAN32, TSPO, TSPY5P, TSTD1, TTC24, TTI2, TTLL12, TTLL8, TUBA1B, TUBA3GP, TUBB4BP7, TUBB8P2, TUBB8P6, TUFM, TULP1, TUSC1, TVP23BP1, TXLNGY, TXN, TXNIP,
TYMS, U2AF1, UBA7, UBB, UBE2D2, UBE2I, UBE2J1, UBE2L6, UBL7, UBTFL8, UCP2, UGT2B28, UGT3A2, UHRF1, ULK3, ULK4P1, ULK4P2, ULK4P3, UMODL1, UNC13D, UNG, UPK3BL1, UQCRBP2, UQCRFS1, UQCRFS1P1,
UROD, UROS, USP10, USP17L15, USP17L6P, USP9YP14, USP9YP21, UXT, VAMP2, VAMP5, VAMP8, VAPA, VAV3, VCP, VDAC3P1, VEZF1P1, VMA22, VN1R46P, VN1R5, VN1R82P, VN1R87P, VN1R93P, VPREB1, VPS51, VSIR,
VWDE, WAS, WASH3P, WASH4P, WASH6P, WASH7P, WDR18, WDR46, WIPF1, WIZP1, WNT8A, WRNIP1, XAF1, XBP1, XIRP2, YBX1, YBX1P8, YBX3, YBX3P1, YDJC, YPEL3, YTHDF2P1, YWHABP1, YWHAEP7, YWHAQ,
YWHAQP7, YY1P1, ZAN, ZBED3, ZBTB16, ZC3H11D, ZDHHC12, ZEB2, ZEB2P1, ZFAND2B, ZFP36L2, ZFP57, ZFP91-CNTF, ZMYM3, ZNF209P, ZNF22, ZNF285CP, ZNF299P, ZNF302, ZNF33CP, ZNF385D, ZNF428, ZNF429, ZNF471, ZNF480,
ZNF493, ZNF519P3, ZNF521, ZNF679, ZNF680P1, ZNF706, ZNF711, ZNF725P, ZNF839P1, ZNF847P, ZNF965P, ZNF98, ZNRF2P1, ZPBP, ZRANB2, ZYX
